Phenotype: decreased litter size
Species: Mus musculus
Database: Mouse Genome Informatics, Mammalian Phenotype annotations of single-gene genotypes
Description: fewer live born pups in a litter compared to average
Identifier: MP:0001935
Synonyms: small litter size
Parent terms: is a reduced fertility; is a abnormal litter size

Genes whose perturbation gives this phenotype (400):
- 4930590J08Rik: 4930590J08Rik<em1Qsh>/4930590J08Rik<em1Qsh> PMID:36331537
- Acadl: Acadl<tm1Uab>/Acadl<tm1Uab> PMID:11590124; Acadl<tm1Uab>/Acadl<+> PMID:9861014
- Ace: Ace<tm1Unc>/Ace<tm1Unc> PMID:7753170; Ace<tm1Keb>/Ace<tm1Keb> PMID:8642790; Ace<tm2Keb>/Ace<tm2Keb> PMID:9153279
- Acrbp: Acrbp<tm1Tba>/Acrbp<tm1Tba> PMID:27303034
- Acsl4: Acsl4<tm1Tty>/Acsl4<+> PMID:11409893
- Adamts1: Adamts1<tm1Hku>/Adamts1<tm1Hku> PMID:10811842; Adamts1<tm1Mapr>/Adamts1<tm1Mapr> PMID:14668204
- Adcy3: Adcy3<tm1Drs>/Adcy3<tm1Drs> PMID:15705663
- Adcyap1: Adcyap1<tm1Aba>/Adcyap1<tm1Aba> PMID:12409213
- Adra1b: Adra1b<tm1Cta>/Adra1b<tm1Cta> PMID:17951539
- Agtpbp1 (ATP/GTP binding protein 1): Agtpbp1<pcd-Tg(Dhfr)1Jwg>/Agtpbp1<pcd-Tg(Dhfr)1Jwg> PMID:2726749
- Ahr: Ahr<tm1Gonz>/Ahr<tm1Gonz> PMID:9396142; Ahr<tm1Gonz>/Ahr<tm1Gonz> PMID:16291824
- Ak9: Ak9<em1Mdj>/Ak9<em1Mdj> PMID:38100419
- Akap1: Akap1<tm1Gsm>/Akap1<tm1Gsm> PMID:16461287
- Akr1c18: Akr1c18<tm1Mni>/Akr1c18<tm1Mni> PMID:17272929
- Akt1: Akt1<tm1Hem>/Akt1<tm1Hem> PMID:12783884
- Aldh2: Aldh2<tm1a(EUCOMM)Wtsi>/Aldh2<tm1a(EUCOMM)Wtsi> PMID:21734703
- Alkbh1: Alkbh1<tm1Klng>/Alkbh1<tm1Klng> PMID:21072209; Alkbh1<tm1Klng>/Alkbh1<+> PMID:21072209
- Alkbh5: Alkbh5<tm1.1Klng>/Alkbh5<tm1.1Klng> PMID:23177736
- Alppl2: Alppl2<tm1Jlm>/Alppl2<tm1Jlm> PMID:10767088
- Ambp: Ambp<tm1Miya>/Ambp<tm1Miya> PMID:11243855; Ambp<tm1Kkm>/Ambp<tm1Kkm> PMID:11145954
- Ap3b1: Ap3b1<pe>/Ap3b1<pe> PMID:32016796
- Aplnr: Aplnr<tm1.1Tq>/Aplnr<+> PMID:19767528
- Apo: Apo/Apo<+> PMID:3209064
- Apoca: Apoca/Apoca<+> PMID:7035547
- Aqp4: Aqp4<tm1Gghu>/Aqp4<tm1Gghu> PMID:18976758
- Ar: Ar<tm1Fcl>/Y PMID:17360365
- Arid4a: Arid4a<tm1Alb>/Arid4a<tm1Alb> PMID:18728284
- Arsb: Arsb<m1J>/Arsb<m1J>
- Asb4: Asb4<tm1.2Cpat>/Asb4<tm1.2Cpat> PMID:24586788
- Asph: Asph<tm1Jed>/Asph<tm1Jed> PMID:11773073
- Astl: Astl<tm1Dean>/Astl<tm1Dean> PMID:22472438
- Atat1: Atat1<tm1.2Phep>/Atat1<tm1.2Phep> PMID:23748901
- Atp2a2: Atp2a2<tm1Fwuy>/Atp2a2<tm1Fwuy> PMID:11679415
- Atp7a: Atp7a<Mo>/Atp7a<+>
- Atp8b3: Atp8b3<tm1Gar>/Atp8b3<tm1Gar> PMID:14975727
- Atxn2: Atxn2<tm1.1Aub>/Atxn2<tm1.1Aub> PMID:18250099
- Aurkc: Aurkc<tm1Lex>/Aurkc<tm1Lex> PMID:17192404
- Axd: Axd/Axd<+> PMID:2218945
- B3gnt5: B3gnt5<tm1Big>/B3gnt5<tm1Big> PMID:21087515; B3gnt5<tm1Big>/B3gnt5<+> PMID:21087515; B3gnt5<tm2.1Big>/B3gnt5<tm2.1Big> PMID:21087515; 1 more
- B4galt1: B4galt1<tm1Yiw>/B4galt1<tm1Yiw> PMID:9155011; B4galt1<tm1Yiw>/B4galt1<+> PMID:9155011
- Baz1b: Baz1b<MommeD10>/Baz1b<+> PMID:19099580
- Bcl2l1 (BCL2-like 1): Bcl2l1<tm1Mam>/Bcl2l1<tm1Mam> PMID:10894153
- Best1: Best1<tm1Web>/Best1<tm1Web> PMID:25941382
- Bmp15 (bone morphogenetic protein 15): Bmp15<tm1Zuk>/Bmp15<tm1Zuk> PMID:11376106
- Bmp2: Bmp2<tm1Brd>/Bmp2<tm1Mis> PMID:18769073
- Bmp4: Bmp4<tm1Blh>/Bmp4<+> PMID:17275231
- Brip1: Brip1<Gt(RRI409)Byg>/Brip1<Gt(RRI409)Byg> PMID:26637282
- Bub1: Bub1<tm3.1Jvd>/Bub1<tm3.1Jvd> PMID:23209306
- Cables1: Cables1<tm1Lrz>/Cables1<tm1Lrz> PMID:14729625
- Cacna1a: Cacna1a<smrl>/Cacna1a<smrl>
- Camk4: Camk4<tm1Arm>/Camk4<tm1Arm> PMID:11108293
- Canx: Canx<tm1.1Osb>/Canx<tm1.1Osb> PMID:26388295
- Cask: Cask<Tg(Bnlf1)1Wln>/Cask<Tg(Bnlf1)1Wln> PMID:8494785
- Catsperz: Catsperz<tm1(KOMP)Mbp>/Catsperz<tm1(KOMP)Mbp> PMID:28226241
- Cbs: Cbs<tm1Unc>/Cbs<tm1Unc> PMID:16984962
- cby: cby/cby PMID:3571949
- Ccnb2: Ccnb2<tm1Thnt>/Ccnb2<tm1Thnt> PMID:9539739
- Ccs: Ccs<tm1Pcw>/Ccs<tm1Pcw> PMID:10694572
- Cd24a: Cd24a<tm1Pjln>/Cd24a<tm1Pjln> PMID:9028339
- Cd320: Cd320<Gt(CC0426)Wtsi>/Cd320<Gt(CC0426)Wtsi> PMID:23430977
- Cd59b: Cd59b<tm1Jha>/Cd59b<tm1Jha> PMID:12594949
- Cd9: Cd9<tm1Bcx>/Cd9<tm1Bcx> PMID:10634790
- Cdc14b: Cdc14b<tm1.2Pzg>/Cdc14b<tm1.2Pzg> PMID:21262768
- Cdh23: Cdh23<v-Alb>/Cdh23<v-Alb> PMID:9021139
- Ceacam10: Ceacam10<tm1Wzm>/Ceacam10<tm1Wzm> PMID:12482980
- Celf1: Celf1<tm1Cba>/Celf1<tm1Cba> PMID:17130239
- Cftr: Cftr<tm1Unc>/Cftr<tm1Unc> PMID:18325992; Cftr<tm1Kth>/Cftr<tm1Kth> PMID:18325992; Cftr<tm1Unc>/Cftr<+> PMID:17519339
- Chrna7: Chrna7<tm1Bay>/Chrna7<tm1Bay> PMID:15364017
- Chst10: Chst10<tm1Mifu>/Chst10<tm1Mifu> PMID:23269668
- Chst15: Chst15<tm1Oh>/Chst15<tm1Oh> PMID:20439988
- Clic4: Clic4<tm1.1Yus>/Clic4<tm1.1Yus> PMID:22613027
- Cln8: Cln8<mnd>/Cln8<mnd> PMID:3783318
- Clspn: Clspn<tm1(KOMP)Vlcg>/Clspn<+> PMID:36240068
- Clxn: Clxn<tm1.1Osb>/Clxn<tm1.1Osb> PMID:31240264
- Cobl: Cobl<tm1.1Bqu>/Cobl<tm1.1Bqu> PMID:30157434
- Col1a1: Col1a1<tm1Jae>/Col1a1<tm1Jae> PMID:7790374; Col1a1<tm1Jae>/Col1a1<+> PMID:7790374; Col1a1<Aga2>/Col1a1<+> PMID:18248096
- Cox6b2: Cox6b2<em1Osb>/Cox6b2<em1Osb> PMID:37423748
- Cpeb3: Cpeb3<em1Gaoxu>/Cpeb3<em1Gaoxu> PMID:34930897
- Crybb2: Crybb2<tm1Itl>/Crybb2<tm1Itl> PMID:25245288
- Csf1: Csf1<op>/Csf1<op> PMID:9002639
- Csf2: Csf2<tm1Ard>/Csf2<tm1Ard> PMID:9915988
- Csgalnact1: Csgalnact1<tm1.1Migar>/Csgalnact1<tm1.1Migar> PMID:30459452
- Csl: Csl<tm1(KOMP)Vlcg>/Csl<tm1(KOMP)Vlcg> PMID:31857692
- Ctnnb1: Ctnnb1<tm1(Nfkbia)Rsu>/Ctnnb1<+> PMID:11585809
- Cul4a (cullin 4A): Cul4a<tm1.2Pra>/Cul4a<tm1.2Pra> PMID:21291880
- Cxcl14: Cxcl14<tm1Bmsr>/Cxcl14<tm1Bmsr> PMID:17130243
- Cyp2j5 (cytochrome P450, family 2, subfamily j, polypeptide 5): Cyp2j5<tm1Dcz>/Cyp2j5<tm1Dcz> PMID:18716027
- D6Ertd527e: D6Ertd527e<em1Psv>/D6Ertd527e<em1Psv> PMID:36482406
- Dbf: Dbf/Dbf<+> PMID:9062079
- dft: dft/dft
- Dlk1: Dlk1<tm1Hsul>/Dlk1<tm1Hsul> PMID:12101250
- Dll3: Dll3<pu-J>/Dll3<pu-J>
- Dmd: Dmd<mdx-3Cv>/Dmd<mdx-3Cv> PMID:8099842; Dmd<mdx-3Cv>/Y PMID:8099842
- Dnah11: Dnah11<tm1Bknr>/Dnah11<tm1Bknr> PMID:12859898
- Dnah17: Dnah17<em2Qsh>/Dnah17<em2Qsh> PMID:31658987
- Dse (dermatan sulfate epimerase): Dse<tm1Mmac>/Dse<tm1Mmac> PMID:19687302
- Dux (double homeobox): Dux<em1Ditr>/Dux<em1Ditr> PMID:31806660
- Edaradd: Edaradd<cr>/Edaradd<cr> PMID:24539712
- Efemp1: Efemp1<tm2Lmar>/Efemp1<tm2Lmar> PMID:17872905
- Efna5: Efna5<tm1Ddmo>/Efna5<tm1Ddmo> PMID:26672804
- Eif2ak4: Eif2ak4<tm1Drc>/Eif2ak4<tm1Drc> PMID:12215525
- Eif2s2: Eif2s2<Gt(XH413)Byg>/Eif2s2<+> PMID:19168544
- Eif4h: Eif4h<Gt(Ex279)Byg>/Eif4h<Gt(Ex279)Byg> PMID:22234171
- Enkur: Enkur<tm1Hmf>/Enkur<tm1Hmf> PMID:29733335
- eob: eob/eob PMID:3149245
- epf: epf/epf PMID:544688
- Epha4: Epha4<rb-2J>/Epha4<rb-2J>
- Eqtn: Eqtn<tm1Gar>/Eqtn<tm1Gar> PMID:24480441
- Ercc6l: Ercc6l<tm1.2Ajlc>/Ercc6l<+> PMID:30232008
- Erp29: Erp29<tm1Dfer>/Erp29<tm1Dfer> PMID:24370996
- Esr2: Esr2<tm1Unc>/Esr2<tm1Unc> PMID:9861029
- Etnk2 (ethanolamine kinase 2): Etnk2<tm1Mkar>/Etnk2<tm1Mkar> PMID:16861741
- Exosc10: Exosc10<em1Dean>/Exosc10<em1Dean> PMID:32313933
- Ezhip: Ezhip<em1Marg>/Ezhip<em1Marg> PMID:31451685
- F10: F10<tm1Ccmt>/F10<tm2Ccmt> PMID:18036190
- Faap20: Faap20<tm1(KOMP)Mbp>/Faap20<tm1(KOMP)Mbp> PMID:25917546
- Fam170a: Fam170a<em1Osb>/Fam170a<em1Osb> PMID:32588889
- Fanca (Fanconi anemia, complementation group A): Fanca<tm1Faw>/Fanca<tm1Faw> PMID:10915769
- Fancc: Fancc<tm1Mab>/Fancc<tm1Mab> PMID:8630504; Fancc<tm1Mgo>/Fancc<tm1Mgo> PMID:8704201
- Fau: Fau<tm1.1Smoc>/Fau<+> PMID:26031240
- Fkbp4: Fkbp4<tm1Shou>/Fkbp4<tm1Shou> PMID:17142810
- Foxn1: Foxn1<nu-2J>/Foxn1<nu-2J>
- fpw: fpw/fpw PMID:19513787
- Frem2: Frem2<ne>/Frem2<ne>
- frg: frg/frg
- Fshr (follicle stimulating hormone receptor): Fshr<tm1Saco>/Fshr<+> PMID:9811848; Fshr<tm1Saco>/Fshr<+> PMID:11089565; Fshr<tm1Saco>/Fshr<tm1Saco> PMID:11466221; 1 more
- Fst: Fst<tm1Alsc>/Fst<tm1Alsc> PMID:20032047
- Fus: Fus<tm1(DDIT3)Dron>/Fus<tm1(DDIT3)Dron> PMID:10654943
- Fzd1: Fzd1<tm1.1Boer>/Fzd1<tm1.1Boer> PMID:22954793
- Gabra1: Gabra1<tm1Twr>/Gabra1<tm1Twr> PMID:11331371
- Gabrd: Gabrd<tm1Geh>/Gabrd<tm1Geh> PMID:10536021
- Galt: Galt<Gt(E285B04)Wrst>/Galt<Gt(E285B04)Wrst> PMID:24549051
- Gas2: Gas2<tm1(GFP/cre/ERT2)Pzg>/Gas2<tm1(GFP/cre/ERT2)Pzg> PMID:27734842
- Gba2: Gba2<tm1Rus>/Gba2<tm1Rus> PMID:17080196
- Gcgr: Gcgr<tm1Mjch>/Gcgr<tm1Mjch> PMID:12552113
- Gdf5: Gdf5<brp>/Gdf5<brp> PMID:17085896
- Ghr: Ghr<tm1Arge>/Ghr<tm1Arge> PMID:11133160; Ghr<tm1Jjk>/Ghr<tm1Jjk> PMID:12297526
- Ghrh: Ghrh<tm1Salv>/Ghrh<tm1Salv> PMID:15155578
- Gja1: Gja1<M1Jrt>/Gja1<+> PMID:19259389
- Gmcl1: Gmcl1<tm1Nkn>/Gmcl1<tm1Nkn> PMID:12556490; Gmcl1<Gt(OST6847)Lex>/Gmcl1<Gt(OST6847)Lex> PMID:12556490
- Gnrhr (gonadotropin releasing hormone receptor): Gnrhr<tm2.1(GNRHR)Djb>/Gnrhr<tm2.1(GNRHR)Djb> PMID:34939930
- Gpd2: Gpd2<tm1Lbr>/Gpd2<tm1Lbr> PMID:12093799
- Gpr3: Gpr3<tm1Cled>/Gpr3<tm1Cled> PMID:15956199
- Gprc6a: Gprc6a<tm1Ldq>/Gprc6a<tm1Ldq> PMID:19050760
- Gpx4: Gpx4<tm4Marc>/Gpx4<+> PMID:25922076
- Greb1: Greb1<em1Rkom>/Greb1<em1Rkom> PMID:38431630
- Grem2: Grem2<em1Stpg>/Grem2<em1Stpg> PMID:34333627
- Grhl2: Grhl2<m1Nisw>/Grhl2<m1Nisw> PMID:21377456
- Gsta4: Gsta4<tm1Pzim>/Gsta4<tm1Pzim> PMID:14761685
- Gt(ROSA)26Sor: Gt(ROSA)26Sor<tm1(RNU6-RNAi:Rad18)Wbaa>/Gt(ROSA)26Sor<+> PMID:21807948
- H3c7 (H3 clustered histone 7): Hist1<tm1Sis>/Hist1<tm1Sis> PMID:24506885
- Hba-x: Hba-x<tm1Led>/Hba-x<tm1Led> PMID:9242562
- Hbb: Hbb<d3th>/Hbb<d3th> PMID:6313205; Hbb<d4>/Hbb<d4> PMID:3839762
- Helq: Helq<Gt(RRF112)Byg>/Helq<Gt(RRF112)Byg> PMID:24005329
- Hexa: Hexa<tm1Grv>/Hexa<tm1Grv> PMID:9645704
- Hmces: Hmces<em1Dfel>/Hmces<em1Dfel> PMID:29020633; Hmces<em2Dfel>/Hmces<em2Dfel> PMID:29020633
- Hmmr: Hmmr<tm1Plou>/Hmmr<tm1Plou> PMID:25750434
- Hook1: Hook1<azh>/Hook1<azh>
- Hoxa10: Hoxa10<tm1Ipc>/Hoxa10<tm1Ipc> PMID:7667266
- Hoxa11: Hoxa11<tm1Ssp>/Hoxa11<+> PMID:7789268
- Hoxd: Hoxd<tm1.1Ssp>/Hoxd<tm1.1Ssp> PMID:23760953
- Hsd17b1: Hsd17b1<tm1(KOMP)Vlcg>/Hsd17b1<tm1(KOMP)Vlcg> PMID:26018678
- Hsf2: Hsf2<tm1Miv>/Hsf2<tm1Miv> PMID:12748967; Hsf2<tm1Mmr>/Hsf2<tm1Mmr> PMID:12032072
- Hsf2bp: Hsf2bp<em2Amp>/Hsf2bp<em2Amp> PMID:32845237
- Ica1l: Ica1l<em1Jxia>/Ica1l<em1Jxia> PMID:26306493
- Ifitm5: Ifitm5<tm1Nha>/Ifitm5<tm1Nha> PMID:20838829
- Ifng: Ifng<tm1Ts>/Ifng<tm1Ts> PMID:10411532
- Igf2r: Igf2r<tm1.1(IGF2R)Arte>/Igf2r<+> PMID:23468951
- Igfals: Igfals<tm1Yrb>/Igfals<tm1Yrb> PMID:10823924
- Igfbp7 (insulin-like growth factor binding protein 7): Igfbp7<tm1.1Dds>/Igfbp7<tm1.1Dds> PMID:24505323
- Igh: Igh<tm3(IGH)Vlcg>/Igh<tm3(IGH)Vlcg> PMID:30289441
- Il11ra1: Il11ra1<tm1Gos>/Il11ra1<tm1Gos> PMID:9679067; Il11ra1<tm2Gos>/Il11ra1<tm2Gos> PMID:9679067
- Inka1: Inka1<tm1Will>/Inka1<tm1Will> PMID:20175189
- Insl5: Insl5<tm1Imad>/Insl5<tm1Imad> PMID:22822165
- Insl6: Insl6<tm1Imad>/Insl6<tm1Imad> PMID:19520787
- Insm2 (insulinoma-associated 2): Insm2<em1Tcai>/Insm2<em1Tcai> PMID:30359270
- Ip6k3: Ip6k3<tm1.1Snyd>/Ip6k3<tm1.1Snyd> PMID:26245967
- Irs4: Irs4<tm1Lhd>/Irs4<tm1Lhd> PMID:10644546; Irs4<tm1Lhd>/Y PMID:10644546
- It: It/It<+>
- jb: jb/jb PMID:9656467
- jg: jg/jg
- Kcnma1: Kcnma1<tm1Rwa>/Kcnma1<tm1Rwa> PMID:15184377
- Khdc3: Khdc3<tm1Dean>/Khdc3<tm1Dean> PMID:19376971
- Khdrbs3: Khdrbs3<tm1.2Dell>/Khdrbs3<tm1.2Dell> PMID:23637638
- Kit: Kit<W-44J>/Kit<W-44J> PMID:7274658; Kit<W-39J>/Kit<W-44J> PMID:7274658
- Kitl: Kitl<Sl-12R>/Kitl<+>
- kkt (kyphoscoliosis kinked tail): kkt/kkt PMID:10656775
- Knstrn: Knstrn<tm1d(KOMP)Wtsi>/Knstrn<tm1d(KOMP)Wtsi> PMID:26667018
- Kpna1: Kpna1<tm1.2Yyo>/Kpna1<tm1.2Yyo> PMID:21371262
- Kpna7 (karyopherin subunit alpha 7): Kpna7<tm1.1Sgao>/Kpna7<tm1.1Sgao> PMID:20699224; Kpna7<tm1.1Sgao>/Kpna7<+> PMID:20699224
- Lamp2: Lamp2<tm1Psa>/Lamp2<tm1Psa> PMID:10972293
- Lancl1: Lancl1<tm1.1Pfw>/Lancl1<tm1.1Pfw> PMID:35469022
- Lbh: Lbh<tm1.2Kbri>/Lbh<tm1.2Kbri> PMID:23495064
- Leat1: Leat1<Tg(Tyr)442Ove>/Leat1<Tg(Tyr)442Ove> PMID:31830612
- Lin28a: Lin28a<tm1Egm>/Lin28a<tm1Egm> PMID:23378032
- Lipc: Lipc<tm1Unc>/Lipc<tm1Unc> PMID:11906928
- Lpar3: Lpar3<tm1Jch>/Lpar3<tm1Jch> PMID:15875025
- Lrpap1: Lrpap1<tm1Vln>/Lrpap1<tm1Vln> PMID:10529267
- Lztfl1: Lztfl1<tm1e(KOMP)Wtsi>/Lztfl1<tm1e(KOMP)Wtsi> PMID:34023333
- Magel2: Magel2<tm1Stw>/Magel2<+> PMID:19172181
- Mak: Mak<tm1Yshk>/Mak<tm1Yshk> PMID:11971961
- Map3k2: Map3k2<tm1Rdbr>/Map3k2<tm1Rdbr> PMID:23125215
- Mark2: Mark2<tm1Hpw>/Mark2<tm1Hpw> PMID:11287624
- Mbd2: Mbd2<tm1Bh>/Mbd2<tm1Bh> PMID:11274056
- Mdc1 (mediator of DNA damage checkpoint 1): Mdc1<Gt(OST441263)Lex>/Mdc1<Gt(OST441263)Lex> PMID:16427009
- Mep1a: Mep1a<tm1Bond>/Mep1a<tm1Bond> PMID:19262505
- Mep1b: Mep1b<tm1Bond>/Mep1b<tm1Bond> PMID:12556482
- Mettl23: Mettl23<em1Ogu>/Mettl23<em1Ogu> PMID:28930672
- Mfge8: Mfge8<tm1Shur>/Mfge8<tm1Shur> PMID:12941270
- Mgrn1 (mahogunin, ring finger 1): Mgrn1<md-nc>/Mgrn1<md-nc> PMID:12560552
- Mir202: Mir202<em1Hncs>/Mir202<em1Hncs> PMID:35712867
- Mirc33: Mirc33<em1Smoc>/Mirc33<em1Smoc> PMID:34135859
- Mitf: Mitf<Mi-wh>/Mitf<Mi-wh> PMID:18902556
- Mmp12 (matrix metallopeptidase 12): Mmp12<tm1Sds>/Mmp12<tm1Sds> PMID:8632994
- Mmp9: Mmp9<tm1Arnd>/Mmp9<tm1Arnd> PMID:10974013
- Mos: Mos<tm1Ev>/Mos<tm1Ev> PMID:8015609; Mos<tm1Sia>/Mos<tm1Sia> PMID:8015610
- Mpp1 (membrane protein, palmitoylated): Mpp1<tm1Ahc>/Mpp1<tm1Ahc> PMID:19897731
- Mrc1: Mrc1<tm1Jub>/Mrc1<+> PMID:11805139
- Mrnip: Mrnip<em1Nju>/Mrnip<em1Nju> PMID:33689881
- Mtdh: Mtdh<tm1.2Dsar>/Mtdh<+> PMID:25193383; Mtdh<tm1.2Dsar>/Mtdh<tm1.2Dsar> PMID:25193383
- Mtf2: Mtf2<Gt(XD143)Byg>/Mtf2<Gt(XD143)Byg> PMID:17266133
- Myc: Myc<tm1Brd>/Myc<+> PMID:8458579
- Ncoa2: Ncoa2<tm1.2Ipc>/Ncoa2<tm1.2Ipc> PMID:12138202
- Ncoa3 (nuclear receptor coactivator 3): Ncoa3<tm1Jxu>/Ncoa3<tm1Jxu> PMID:10823921
- Ncoa6: Ncoa6<tm1Hhs>/Ncoa6<+> PMID:15143190
- Ndufs6: Ndufs6<Gt(AR0138)Wtsi>/Ndufs6<Gt(AR0138)Wtsi> PMID:22474353
- Nf1: Nf1<Mhdadsk9>/Nf1<+> PMID:30571760
- Nfatc3: Nfatc3<tm1.1Grc>/Nfatc3<tm1.1Grc> PMID:17579027
- Nfkb2 (nuclear factor of kappa light polypeptide gene enhancer in B cells 2, p49/p100): Nfkb2<Lym1>/Nfkb2<Lym1> PMID:18025196
- Nherf1: Nherf1<tm1Ssl>/Nherf1<tm1Ssl> PMID:12169661
- Nhlh2: Nhlh2<tm1Irk>/Nhlh2<tm1Irk> PMID:9090387
- Nkd1: Nkd1<tm1Kwha>/Nkd1<tm1Kwha> PMID:17438140
- Nkd2: Nkd2<tm1Kwha>/Nkd2<tm1Kwha> PMID:17438140
- Nlrp2: Nlrp2<tm1.2Itl>/Nlrp2<tm1.2Itl> PMID:27881734
- Nlrp4f: Nlrp4f<em1Lil>/Nlrp4f<em1Lil> PMID:31575650
- Nos2: Nos2<tm1Mrl>/Nos2<tm1Mrl> PMID:12090918
- Nos3: Nos3<tm1Plh>/Nos3<tm1Plh> PMID:10534440
- Npepps: Npepps<tm1Klr>/Npepps<tm1Klr> PMID:18209067
- Npm2: Npm2<tm1Zuk>/Npm2<tm1Zuk> PMID:12714744
- Npr2: Npr2<cn-3J>/Npr2<cn-3J>
- Nr1d1: Nr1d1<tm1Schb>/Nr1d1<tm1Schb> PMID:12150932
- Nr2c2: Nr2c2<tm1Chc>/Nr2c2<tm1Chc> PMID:18174360
- Nr2f2: Nr2f2<tm1Tsa>/Nr2f2<+> PMID:15890675
- Nrg2 (neuregulin 2): Nrg2<tm1Bus>/Nrg2<tm1Bus> PMID:15340081
- Nsmf: Nsmf<tm1a(KOMP)Wtsi>/Nsmf<tm1a(KOMP)Wtsi> PMID:25731822; Nsmf<tm1a(KOMP)Wtsi>/Nsmf<+> PMID:25731822
- Nsun7: Nsun7<Ste5Jcs1>/Nsun7<Ste5Jcs1> PMID:17442852
- Nuca: Nuca/Nuca<+> PMID:3209064
- Nxf2: Nxf2<tm1.2Jw>/Y PMID:19345203
- Oas1d: Oas1d<tm1Zuk>/Oas1d<tm1Zuk> PMID:15899864
- Oca2: Oca2<p-25H>/Oca2<+> PMID:5565073
- Ophn1: Ophn1<Wtgr>/Ophn1<+>
- Oprm1: Oprm1<tm1Lyu>/Oprm1<tm1Lyu> PMID:9126934
- Otx2: Otx2<tm1Pas>/Otx2<+> PMID:23811236
- Oxtr: Oxtr<tm1.2Wsy>/Oxtr<+> PMID:18356275
- P2rx1: P2rx1<tm1Chn>/P2rx1<tm1Chn> PMID:10638758
- Pa2g4: Pa2g4<Gt(OST186047)Lex>/Pa2g4<Gt(OST186047)Lex> PMID:19094237
- Pah: Pah<enu1>/Pah<enu1> PMID:10767173; Pah<enu1>/Pah<enu2> PMID:10767173; Pah<enu2>/Pah<enu2> PMID:8375656; 1 more
- Pank2: Pank2<tm1Jgt>/Pank2<tm1Jgt> PMID:15525657
- Panx3: Panx3<tm1d(KOMP)Wtsi>/Panx3<tm1d(KOMP)Wtsi> PMID:26138248
- Pappa: Pappa<tm1Cac>/Pappa<tm1Cac> PMID:20130263
- Parp1: Parp1<tm1Jmdm>/Parp1<tm1Jmdm> PMID:9207086
- Pate4 (prostate and testis expressed 4): Pate4<tm1Osb>/Pate4<tm1Osb> PMID:30452524
- Patl2: Patl2<tm1b(EUCOMM)Hmgu>/Patl2<tm1b(EUCOMM)Hmgu> PMID:29661911
- Pcsk4: Pcsk4<tm1Mbi>/Pcsk4<tm1Mbi> PMID:9192653
- Pde4d: Pde4d<tm1Mct>/Pde4d<tm1Mct> PMID:10518565
- Pdgfd: Pdgfd<tm1Ueks>/Pdgfd<tm1Ueks> PMID:27032083
- Per1 (period circadian clock 1): Per1<tm1Brd>/Per1<tm1Brd> PMID:18367514
- Per2: Per2<tm1Brd>/Per2<tm1Brd> PMID:18367514
- Pex7: Pex7<tm1Nbra>/Pex7<tm1Nbra> PMID:20060764
- Pfn3: Pfn3<em1Hsc>/Pfn3<em1Hsc> PMID:34869336; Pfn3<em2Hsc>/Pfn3<em2Hsc> PMID:34869336; Pfn3<em3Hsc>/Pfn3<em3Hsc> PMID:34869336
- Pin1 (peptidyl-prolyl cis/trans isomerase, NIMA-interacting 1): Pin1<tm1Tuc>/Pin1<tm1Tuc> PMID:12810604
- Pla2g3: Pla2g3<tm1Murm>/Pla2g3<tm1Murm> PMID:20424323; Pla2g3<tm1Murm>/Pla2g3<+> PMID:20424323
- Pla2g4a: Pla2g4a<tm1Tksh>/Pla2g4a<tm1Tksh> PMID:9403692; Pla2g4a<tm1Jvb>/Pla2g4a<tm1Jvb> PMID:9403693
- Plag1: Plag1<tm1Wjmv>/Plag1<tm1Wjmv> PMID:15606491
- Pole4: Pole4<tm1(KOMP)Vlcg>/Pole4<tm1(KOMP)Vlcg> PMID:29754823
- Polr3h: Polr3h<em2Cfe>/Polr3h<em2Cfe> PMID:30830215
- Pomgnt1 (protein O-linked mannose beta 1,2-N-acetylglucosaminyltransferase): Pomgnt1<Gt(OST179231)Lex>/Pomgnt1<Gt(OST179231)Lex> PMID:16458488
- Ppp5c (protein phosphatase 5, catalytic subunit): Ppp5c<tm1.2Rhon>/Ppp5c<tm1.2Rhon> PMID:21921034
- Pramel1: Pramel1<em1Liuw>/Pramel1<em1Liuw> PMID:37781892
- Prkaa1: Prkaa1<tm1Sbj>/Prkaa1<tm1Sbj> PMID:35459945
- Prl7d1: Prl7d1<em1Liga>/Prl7d1<em1Liga> PMID:31012985
- Prss50: Prss50<em1Cajj>/Prss50<em1Cajj> PMID:33913480
- Ptger2: Ptger2<tm1Brey>/Ptger2<tm1Brey> PMID:9930871; Ptger2<tm2Bhk>/Ptger2<tm2Bhk> PMID:10359563; Ptger2<tm1Sna>/Ptger2<tm1Sna> PMID:10468638
- Ptgs2: Ptgs2<tm1Jed>/Ptgs2<tm1Jed> PMID:17110378; Ptgs2<tm2.1(Ptgs1)Fun>/Ptgs2<tm2.1(Ptgs1)Fun> PMID:17110378
- Ptp4a2: Ptp4a2<Gt(AQ0673)Wtsi>/Ptp4a2<Gt(AQ0673)Wtsi> PMID:24371141
- Ptpn11: Ptpn11<tm1Rbn>/Ptpn11<tm1Rbn> PMID:8702915
- Ptprs: Ptprs<tm1Mtr>/Ptprs<tm1Mtr> PMID:10080191
- Pttg1: Pttg1<tm1Sme>/Pttg1<tm1Sme> PMID:11682618
- Ptx3 (pentraxin related gene): Ptx3<tm1Zuk>/Ptx3<tm1Zuk> PMID:12040004; Ptx3<tm1Mant>/Ptx3<tm1Mant> PMID:14998931
- Rad21l (RAD21-like (S. pombe)): Rad21l<tm1Amp>/Rad21l<tm1Amp> PMID:21743440
- Rad23b: Rad23b<tm1Gvh>/Rad23b<tm1Gvh> PMID:11809813
- Rad50: Rad50<tm4.1Jpt>/Rad50<+> PMID:24532689
- Rad51c: Rad51c<tm1Sks>/Rad51c<tm1.1Sks> PMID:17312021
- Ramp2: Ramp2<tm1Kmca>/Ramp2<+> PMID:17470425
- Rap1b: Rap1b<tm1Gwht>/Rap1b<tm1Gwht> PMID:15696195
- Rdns: Rdns/Rdns<+> PMID:26234751
- Rem2 (rad and gem related GTP binding protein 2): Rem2<tm1a(EUCOMM)Hmgu>/Rem2<tm1a(EUCOMM)Hmgu> PMID:29809135
- Rhbdf2: Rhbdf2<Uncv>/Rhbdf2<Uncv> PMID:10425919
- Rnf111: Rnf111<em1Fzh>/Rnf111<+> PMID:38874713; Rnf111<em2Fzh>/Rnf111<+> PMID:38874713
- Rnf141: Rnf141<tm1Szzh>/Rnf141<tm1Szzh> PMID:23196134
- Rnf168: Rnf168<Gt(156B6)Cmhd>/Rnf168<Gt(156B6)Cmhd> PMID:21552324; Rnf168<Gt(405F11)Cmhd>/Rnf168<Gt(405F11)Cmhd> PMID:21552324
- Rnf8: Rnf8<Gt(AS0574)Wtsi>/Rnf8<Gt(AS0574)Wtsi> PMID:20385750
- Ropn1: Ropn1<Gt(OST21705)Lex>/Ropn1<Gt(OST21705)Lex> PMID:22021175
- S1pr2: S1pr2<tm1Jch>/S1pr2<tm1Jch> PMID:12006579
- S1pr3: S1pr3<tm1Jch>/S1pr3<tm1Jch> PMID:11443127
- Safb (scaffold attachment factor B): Safb<tm1So>/Safb<tm1So> PMID:15798188
- sbse: sbse/sbse
- Scaper (S phase cyclin A-associated protein in the ER): Scaper<tm1a(EUCOMM)Hmgu>/Scaper<tm1a(EUCOMM)Hmgu> PMID:32510560
- Selenop: Selenop<tm2Rfb>/Selenop<tm2Rfb> PMID:17311913
- Serpinc1: Serpinc1<tm1Dwr>/Serpinc1<tm1Dwr> PMID:14592998
- Setd3: Setd3<tm1.1(NCOM)Mfgc>/Setd3<tm1.1(NCOM)Mfgc> PMID:30626964
- Sfrp4: Sfrp4<tm1.1Blan>/Sfrp4<tm1.1Blan> PMID:21427221
- Sgms1: Sgms1<Gt(E201D11)Wrst>/Sgms1<Gt(E201D11)Wrst> PMID:27788151
- Sgta: Sgta<tm1.1Drmcr>/Sgta<tm1.1Drmcr> PMID:27358191
- Shcbp1l: Shcbp1l<tm1a(KOMP)Wtsi>/Shcbp1l<tm1a(KOMP)Wtsi> PMID:24557841
- Slc13a1: Slc13a1<tm1Mark>/Slc13a1<tm1Mark> PMID:14578452
- Slc2a3: Slc2a3<tm1Dksr>/Slc2a3<+> PMID:17213475
- Slc2a8: Slc2a8<tm1Khm>/Slc2a8<tm1Khm> PMID:22822162; Slc2a8<tm1Khm>/Slc2a8<+> PMID:22822162
- Slc35c1: Slc35c1<tm1Cknr>/Slc35c1<tm1Cknr> PMID:17276979
- Slx4: Slx4<tm1a(EUCOMM)Wtsi>/Slx4<tm1a(EUCOMM)Wtsi> PMID:21240276
- Smad5 (SMAD family member 5): Smad5<tm1Zuk>/Smad5<+> PMID:11404080
- Smad7: Smad7<tm1Rheu>/Smad7<tm1Rheu> PMID:16709837
- Smarcad1: Smarcad1<tm1Gos>/Smarcad1<tm1Gos> PMID:10415348
- Smc6: Smc6<tm1Arln>/Smc6<tm1Arln> PMID:23518413
- Snai2: Snai2<tm2Grid>/Snai2<tm2Grid> PMID:12149208
- Sod1 (superoxide dismutase 1, soluble): Sod1<tm1Ysh>/Sod1<tm1Ysh> PMID:9516486; Sod1<tm1Leb>/Sod1<tm1Leb> PMID:9724058
- Sox8: Sox8<tm1Mkob>/Sox8<tm1Mkob> PMID:18342849
- Spaca4: Spaca4<em1Pauli>/Spaca4<em2Pauli> PMID:34556579
- Spink2: Spink2<Gt(327A6)Cmhd>/Spink2<Gt(327A6)Cmhd> PMID:21705336
- Sppl2c: Sppl2c<tm1.1(KOMP)Vlcg>/Sppl2c<tm1.1(KOMP)Vlcg> PMID:30733280
- Spred2: Spred2<Gt(XB228)Byg>/Spred2<Gt(XB228)Byg> PMID:15946934
- Srd5a1: Srd5a1<tm1Mahe>/Srd5a1<tm1Mahe> PMID:8721983
- Stk35: Stk35<tm1Kll>/Stk35<tm1Kll> PMID:29970477
- Strbp: Strbp<Gt(pGT1.8geo)8Pgr>/Strbp<Gt(pGT1.8geo)8Pgr> PMID:11336498
- Stx2 (syntaxin 2): Stx2<tm1Dcru>/Stx2<tm1Dcru> PMID:16710473
- Sulf2: Sulf2<tm1Clrm>/Sulf2<tm1Clrm> PMID:16901266
- Sult1e1: Sult1e1<tm1Song>/Sult1e1<tm1Song> PMID:11713234; Sult1e1<tm1Song>/Sult1e1<tm1Song> PMID:15685171
- Sycp2: Sycp2<tm1Jw>/Sycp2<tm1Jw> PMID:16717126
- Sycp2l (synaptonemal complex protein 2-like): Sycp2l<tm1Jw>/Sycp2l<tm1Jw> PMID:26362258
- Sycp3: Sycp3<tm1Hoog>/Sycp3<tm1Hoog> PMID:12004129
- T: T<Jic>/T<Jic>
- t: t<AE5>/t<AE5> PMID:1003081
- Tac2: Tac2<tm1Tigm>/Tac2<tm1Tigm> PMID:25574869
- Taf7l: Taf7l<tm1.1Jw>/Y PMID:17242199
- Tcf23: Tcf23<em1Hoi>/Tcf23<em1Hoi> PMID:39014976
- Tcfl5: Tcfl5<tm1.1Frem>/Tcfl5<+> PMID:35768632
- Tcl1: Tcl1<tm1Rso>/Tcl1<tm1Rso> PMID:12181493
- Tekt4: Tekt4<tm1Zuk>/Tekt4<tm1Zuk> PMID:17244819
- Tent5b: Tent5b<em3Adki>/Tent5b<em3Adki> PMID:38909026; Tent5b<em3Adki>/Tent5b<+> PMID:38909026
- Terc: Terc<tm1Rdp>/Terc<tm1Rdp> PMID:10064584
- Tert: Tert<tm1Rdp>/Tert<tm1Rdp> PMID:16651430; Tert<tm2.1Rdp>/Tert<tm2.1Rdp> PMID:21113150
- Tet1: Tet1<tm1.1Jae>/Tet1<tm1.1Jae> PMID:21816367; Tet1<Gt(RRG140)Byg>/Tet1<Gt(RRG140)Byg> PMID:23151479
- Tex19.1: Tex19.1<tm1Hjc>/Tex19.1<tm1Hjc> PMID:18802469; Tex19.1<tm1.2Ics>/Tex19.1<tm1.2Ics> PMID:23674551
- Tex44: Tex44<em1Sbbx>/Tex44<em1Sbbx> PMID:38750428
- Thbs1: Thbs1<tm1Hyn>/Thbs1<tm1Hyn> PMID:9486968
- Thpr: Thpr/Thpr<+>
- Thra: Thra<tm1Syc>/Thra<+> PMID:11734632
- Tim: Tim<T(4;17)3Lws>/Tim<+> PMID:2320026
- Timp1: Timp1<tm1Pds>/Timp1<tm1Pds> PMID:11732988
- Tiparp: Tiparp<Gt(ROSA)79Sor>/Tiparp<Gt(ROSA)79Sor> PMID:19056881
- Tmco1: Tmco1<tm1Tsta>/Tmco1<tm1Tsta> PMID:29467381
- Tmem263: Tmem263<em1Gww>/Tmem263<em1Gww> PMID:38241182
- Tnp1: Tnp1<tm1Mlm>/Tnp1<tm1Mlm> PMID:10781074
- Tnp2: Tnp2<tm1Mzh>/Tnp2<tm1Mzh> PMID:11585907
- Tns1: Tns1<tm1Efu>/Tns1<tm1Efu> PMID:9087448
- Top3b: Top3b<tm1Jcw>/Top3b<tm1Jcw> PMID:12591952
- Tppp2 (tubulin polymerization-promoting protein family member 2): Tppp2<em1Nju>/Tppp2<em1Nju> PMID:30680919
- Tpst1: Tpst1<tm1Klm>/Tpst1<tm1Klm> PMID:11964405
- Traf4: Traf4<tm1Mrio>/Traf4<tm1Mrio> PMID:11943846
- Trex1: Trex1<tm1.1Fwpe>/Trex1<tm1.1Fwpe> PMID:25848017
- Trim28: Trim28<MommeD9>/Trim28<+> PMID:19099580
- Trim32: Trim32<Gt(BGA355)Byg>/Trim32<Gt(BGA355)Byg> PMID:19155210
- Trim66: Trim66<em1Emr>/Trim66<em1Emr> PMID:38719749
- Trp53bp1: Trp53bp1<tm1Jc>/Trp53bp1<tm1Jc> PMID:12640136; Trp53bp1<Gt(OST94324)Lex>/Trp53bp1<Gt(OST94324)Lex> PMID:12578828
- Trpc5 (transient receptor potential cation channel, subfamily C, member 5): Trpc5<tm1.1Clph>/Trpc5<tm1.1Clph> PMID:31285329; Trpc5<tm1.2Mfre>/Trpc5<tm1.2Mfre> PMID:31285329
- Tsix: Tsix<tm3Jtl>/Tsix<+> PMID:17199041
- Tsn: Tsn<Gt(OST63223)Lex>/Tsn<Gt(OST63223)Lex> PMID:12944470
- Tssk4: Tssk4<tm1.1Lgyu>/Tssk4<tm1.1Lgyu> PMID:25361759
- Tsx: Tsx<tm1.2Jtl>/Tsx<tm1.2Jtl> PMID:21912526
- Ttc21a: Ttc21a<em1Fzh>/Ttc21a<em1Fzh> PMID:30929735
- Ttll5: Ttll5<tm1.1N>/Ttll5<tm1.1N> PMID:23558686
- Ube2q1: Ube2q1<tm1Grz>/Ube2q1<tm1Grz> PMID:23108111
- Ube3a: Ube3a<tm1Alb>/Ube3a<tm1Alb> PMID:11756548
- Upk1a: Upk1a<em2Mgef>/Upk1a<em2Mgef> PMID:36042152
- Usp2: Usp2<tm1.1Ssw>/Usp2<tm1.1Ssw> PMID:21543767
- Usp29: Usp29<tm1Jkim>/Usp29<+> PMID:27327533
- Vegfa: Vegfa<tm4Pec>/Vegfa<tm4Pec> PMID:11827992
- Wee2: Wee2<em2Zuk>/Wee2<em2Zuk> PMID:37527245
- Whto (white toes): Whto/Whto<+> PMID:18629060
- Wipf3: Wipf3<tm1Tta>/Wipf3<tm1Tta> PMID:17573773
- Wnt6: Wnt6<tm1Akis>/Wnt6<tm1Akis> PMID:23175771
- Wwtr1: Wwtr1<tm1Whun>/Wwtr1<tm1Whun> PMID:17251353
- Xkr8: Xkr8<tm1.2Osa>/Xkr8<tm1.2Osa> PMID:31712393
- Xrcc5: Xrcc5<tm1Nus>/Xrcc5<tm1Nus> PMID:12531386
- Xrcc6: Xrcc6<tm1Gcl>/Xrcc6<tm1Gcl> PMID:9294146
- Ywhae: Ywhae<tm1Awb>/Ywhae<+> PMID:23071090
- Zbed3: Zbed3<tm1.1Lil>/Zbed3<tm1.1Lil> PMID:28992324
- Zc3h14: Zc3h14<tm1d(KOMP)Wtsi>/Zc3h14<tm1d(KOMP)Wtsi> PMID:28666327
- Zfp42: Zfp42<Gt(XB238)Byg>/Zfp42<Gt(XB238)Byg> PMID:21233130; Zfp42<Gt(XB238)Byg>/Zfp42<+> PMID:21233130
- Zp1: Zp1<tm1Dean>/Zp1<tm1Dean> PMID:10433913
